Set: LINC01568
Species: Homo sapiens
Database: Enrichr library lncHUB lncRNA Co-Expression
Set type: genes whose expression correlates most with the named gene across public RNA-seq samples
Resource: https://amp.pharm.mssm.edu/lnchub/

Genes (100):
ACTR3C, ADAM32, AKAP19, ANKRD61, ANKRD62, AVPR1B, BOLL, CD160, CFAP47, CHORDC1, CLOCK, DNAH14, DNAJB14, DSPP, EPPIN, ETDC, EXD1, FAM120C, FSIP2, GCNT7, GDAP2, GJA9, GLRA1, GNRHR, GPR137C,
INTS6, ITGB8, KDM7A, LCORL, LIN54, LMBRD2, LRTM3, MAP3K2, MARCHF6, MGAT4D, MUC16, OR10C1, OR10D3, OR1N2, OR2B2, OR52E5, OR52E6, OR52E8, OR8B12, OR8B4, OR8B8, OR8D2, OR8G1, OR8H3, OTUD3,
OTULIN, PAPOLA, PBOV1, PHC3, PKHD1L1, PLEKHA3, PLEKHA8, POU5F2, PP2D1, PPP1CB, PURB, PUS7L, RDH10, RESF1, RLIM, SCLT1, SFT2D2, SH2D4B, SPATA12, SPDYE1, SPRY3, TAS2R13, TAS2R30, TAS2R39, TAS2R50,
TEX50, TMEM33, TMEM65, TULP4, TVP23C, TXNDC8, TYW5, UBN2, USP45, WDR74, WFDC8, WNK3, ZNF182, ZNF257, ZNF292, ZNF41, ZNF443, ZNF451, ZNF493, ZNF630, ZNF674, ZNF678, ZNF724, ZNF81, ZNF878
